intermediate spinal muscular atrophy
Rattus norvegicus, Rat Genome Database disease ontology annotations

A childhood spinal muscular atrophy that is characterized by progressive muscular weakness and respiratory failure, develops in children between the ages of 6 and 12 months and drastically reduces length of life, and has material basis in mutations in the SMN1 or SMN2 genes that are required for the survival of motor neurons.

Identifier: DOID:0050530
Synonyms: SMA2; SMA II; spinal muscular atrophy 2; spinal muscular atrophy, infantile chronic form; spinal muscular atrophy, intermediate type; spinal muscular atrophy, type 2
Parent terms: is a autosomal recessive disease; is a childhood spinal muscular atrophy
Evidence codes: ISO sequence orthology

Genes annotated directly (1):
- Smn1 (survival of motor neuron 1, telomeric): ISO from OMIM; ISO from ClinVar PMID:24498607
